EIF3A (Homo sapiens): relations recorded in MSigDB transcription factor motif sets

EIF3A has its expression controlled by AHR; ARNT; MAX; MAZ; MYC; NRF1; SF1; SOX9; TAL1; TCF3; TFAP2A; TFAP2C; ZBTB14.